RNA-binding protein and cell line: RYBP K562
Species: Homo sapiens
Database: ENCODE eCLIP, as collected in the RBP Gene Set Collection v1.0
Content: genes whose RNA carries reproducible eCLIP peaks of the protein in the named cell line

Bound RNAs (170):
ACSM3, ACTBP11, ADAM10, AHNAK, AKT2, ANKRD12, ANO10, ARHGAP22, ATF7IP2, ATG10, B3GALT1-AS1, BRAF, BRIP1, C22orf39, CBFA2T3, CBX5, CCDC138, CCDC26, CD2AP, CEP192, COA1, CPED1, CPNE7, CRPPA-AS1, DDX17,
DENND4A, DEPDC1B, DHRSX, DNAH14, DSCR4, DTL, DYNC2I1, EHBP1, ELP4, EPIC1, ERP44, ESYT2, FAF1, FAM182B, FBXL13, FBXO22, FGF13, FHIT, FUS, GABRE, GABRG3, GAPDHP43, GATA1, GCNT1, GLCCI1,
GOLM2, HBE1, HBG2, HEPH, HERC1, HERC2P3, HIRA, HSPA8, IARS1, ICAM5, IGF2R, INVS, ITFG1, JAK2, KAT6A, KCNJ6, KCNQ1OT1, KIAA0319L, KIAA1328, LEPR, LEPROT, LINC00470, LINC00534, LINC01089, LINC01194,
LINC01606, LINC01876, LINC02109, LINC02428, LINC02476, LINC02506, LINC02882, LINC03009, LUC7L3, MAD1L1, MAFG, MAPK14, MAPK8, MARCHF3, MAT2A, MBNL1, MBOAT2, MGC4859, MIR3171HG, MIR3667HG, MIR4435-2HG, MIR497HG, MIR548XHG, MMS22L, MON2,
MPC1, MTCO3P11, NANOGP5, NEAT1, NEK7, NFE2L2, NGLY1, NIFK-AS1, NMU, OR51B5, PCGF3-AS1, PDCD6, PDCD6-AHRR, PKIB, PKP4, PLCL1, PRH1, PRR4, PRSS21, PSMA1, PTBP2, PTOV1, PUM1, PYDC2-AS1, QKI,
RAB28, RABGAP1L, RBBP7, RHOF, RPL18AP9, RPL32P32, RRAS2, SCARB1, SCARNA2, SCHLAP1, SCLT1, SCMH1, SENP5, SIRT7, SKI, SLC22A4, SLC2A13, SLC38A1, SLC6A8, SMYD3, SNORD118, SNORD14D, SRSF5, STEAP1B, STRBP,
STXBP5, SUCLG2P4, SYCP2L, TANK, TAS2R14, TBC1D5, TBL1X, TENM1, TIMM23B, TIMM23B-AGAP6, TMEM107, TRPC4AP, UPF3AP3, USP32, USP47, XACT, ZBED1, ZNF117, ZNF292, ZNF441
